Compound: NEUROPEPTIDE Y
Species: Homo sapiens
Database: DGIdb

Targets (5):
- NPY1R (neuropeptide Y receptor Y1): agonist; GuideToPharmacology
- PRLHR (prolactin releasing hormone receptor): inhibitor; GuideToPharmacology
- NPY5R (neuropeptide Y receptor Y5): agonist; GuideToPharmacology
- NPY2R (neuropeptide Y receptor Y2): agonist; GuideToPharmacology
- NPY4R (neuropeptide Y receptor Y4): agonist; GuideToPharmacology
